Curated gene-disease associations, DisGeNET
Organism: Homo sapiens

EPILEPSY, PROGRESSIVE MYOCLONIC, 9: LMNB2
EPILEPSY, PYRIDOXINE-DEPENDENT: ALDH7A1, PLPBP, SLC13A5
EPILEPTIC ENCEPHALOPATHY, CHILDHOOD-ONSET: CHD2
EPILEPTIC ENCEPHALOPATHY, EARLY INFANTILE, 11: SCN2A
EPILEPTIC ENCEPHALOPATHY, EARLY INFANTILE, 12: PLCB1
EPILEPTIC ENCEPHALOPATHY, EARLY INFANTILE, 14: KCNT1
EPILEPTIC ENCEPHALOPATHY, EARLY INFANTILE, 15: ST3GAL3
EPILEPTIC ENCEPHALOPATHY, EARLY INFANTILE, 16: TBC1D24
EPILEPTIC ENCEPHALOPATHY, EARLY INFANTILE, 17: GNAO1
EPILEPTIC ENCEPHALOPATHY, EARLY INFANTILE, 18: SZT2
EPILEPTIC ENCEPHALOPATHY, EARLY INFANTILE, 19: GABRA1
EPILEPTIC ENCEPHALOPATHY, EARLY INFANTILE, 2: CDKL5
EPILEPTIC ENCEPHALOPATHY, EARLY INFANTILE, 21: NECAP1
EPILEPTIC ENCEPHALOPATHY, EARLY INFANTILE, 23: DOCK7
EPILEPTIC ENCEPHALOPATHY, EARLY INFANTILE, 24: HCN1
EPILEPTIC ENCEPHALOPATHY, EARLY INFANTILE, 25, WITH AMELOGENESIS IMPERFECTA: SLC13A5
EPILEPTIC ENCEPHALOPATHY, EARLY INFANTILE, 26: KCNB1
EPILEPTIC ENCEPHALOPATHY, EARLY INFANTILE, 27: GRIN2B
EPILEPTIC ENCEPHALOPATHY, EARLY INFANTILE, 28: WWOX
EPILEPTIC ENCEPHALOPATHY, EARLY INFANTILE, 29: AARS1
EPILEPTIC ENCEPHALOPATHY, EARLY INFANTILE, 30: SIK1
EPILEPTIC ENCEPHALOPATHY, EARLY INFANTILE, 31: DNM1
EPILEPTIC ENCEPHALOPATHY, EARLY INFANTILE, 32: KCNA2
EPILEPTIC ENCEPHALOPATHY, EARLY INFANTILE, 33: EEF1A2
EPILEPTIC ENCEPHALOPATHY, EARLY INFANTILE, 34: SLC12A5
EPILEPTIC ENCEPHALOPATHY, EARLY INFANTILE, 35: ITPA
EPILEPTIC ENCEPHALOPATHY, EARLY INFANTILE, 36: ALG13
EPILEPTIC ENCEPHALOPATHY, EARLY INFANTILE, 37: FRRS1L
EPILEPTIC ENCEPHALOPATHY, EARLY INFANTILE, 38: ARV1
EPILEPTIC ENCEPHALOPATHY, EARLY INFANTILE, 40: GUF1
EPILEPTIC ENCEPHALOPATHY, EARLY INFANTILE, 41: SLC1A2
EPILEPTIC ENCEPHALOPATHY, EARLY INFANTILE, 42: CACNA1A
EPILEPTIC ENCEPHALOPATHY, EARLY INFANTILE, 43: GABRB3
EPILEPTIC ENCEPHALOPATHY, EARLY INFANTILE, 44: UBA5
EPILEPTIC ENCEPHALOPATHY, EARLY INFANTILE, 45: GABRB1
EPILEPTIC ENCEPHALOPATHY, EARLY INFANTILE, 46: GRIN2D
EPILEPTIC ENCEPHALOPATHY, EARLY INFANTILE, 47: FGF12
EPILEPTIC ENCEPHALOPATHY, EARLY INFANTILE, 48: AP3B2
EPILEPTIC ENCEPHALOPATHY, EARLY INFANTILE, 49: DENND5A
EPILEPTIC ENCEPHALOPATHY, EARLY INFANTILE, 5: SPTAN1
